# Psychotic symptom

Organism: Homo sapiens
Source: Enrichr library DisGeNET
Set type: genes associated with a disease
Resource: https://www.disgenet.org

Genes (47):
ADAMTS2 APOE ARHGAP26 BDNF C9orf72 CCDC68 CD68 COMT DAOA DAOA-AS1 DBH DRD1 DRD3 DTNBP1 FKBP5 GYPC HTR1A HTR2A HTR2C IL6 KRT7 LMO3 MAPT MCHR2 MGAT1
MIR137 MTHFR NOS1 NOS2 NR4A2 NRG1 NRG3 OXT OXTR PINK1 PSEN2 RENBP SCLY SELENBP1 SLC6A3 SLC6A4 SLC6A9 SMC2 TAL1 TCF4 TOMM40 VSNL1
